Organism: Aspergillus nidulans FGSC A4
Source: Gene Ontology annotations
Aspect: biological process
Evidence codes: IBA biological aspect of ancestor

Genes annotated directly (1):
- nudE: involved in, IBA

GO term: centrosome localization
Any process in which a centrosome is transported to, and/or maintained in, a specific location within the cell.
Identifier: GO:0051642
Synonyms: centrosome localisation; establishment and maintenance of centrosome localization
Parent terms: is a microtubule organizing center localization
